Gene set: PMC10379778__F2
Species: Homo sapiens
Database: Harmonizome dataset PFOCR Pathway Figure Associations 2024
Description: ARHGAP1 in Rho GTPase Inactivation during Metastasizing of Breast Cancer Cell Line MCF-7 after Treatment with Doxorubicin (Pathway Figure Optical Character Recognition, )
Study: PMC10379778
Link: https://pfocr.wikipathways.org/figures/PMC10379778__F2.html
Set type: pathway
Association: protein-pathway associations extracted from figures in published literature
Measurement: association by literature curation

Genes (20):
- APC (APC regulator of Wnt signaling pathway)
- CDC42 (cell division cycle 42)
- CDH1 (cadherin 1)
- CDH2 (cadherin 2)
- CDH3 (cadherin 3)
- CLIP1 (CAP-Gly domain containing linker protein 1)
- CTNNB1 (catenin beta 1)
- DLL1 (delta like canonical Notch ligand 1)
- EPB41 (erythrocyte membrane protein band 4.1)
- FER (FER tyrosine kinase)
- IQGAP1 (IQ motif containing GTPase activating protein 1)
- JUP (junction plakoglobin)
- LEF1 (lymphoid enhancer binding factor 1)
- MAGI1 (membrane associated guanylate kinase, WW and PDZ domain containing 1)
- MAGI2 (membrane associated guanylate kinase, WW and PDZ domain containing 2)
- PTEN (phosphatase and tensin homolog)
- RAC1 (Rac family small GTPase 1)
- RHOA (ras homolog family member A)
- SRC (SRC proto-oncogene, non-receptor tyrosine kinase)
- VCL (vinculin)
